Organism: Mus musculus
Source: Gene Ontology annotations
Aspect: biological process
Evidence codes: EXP inferred from experiment; IBA biological aspect of ancestor; IDA direct assay; IEA electronic annotation; IEP expression pattern; IGI genetic interaction; IMP mutant phenotype; ISO sequence orthology; ISS sequence or structural similarity; NAS non-traceable author statement

Genes annotated directly (38):
- Sgip1 (SH3-domain GRB2-like (endophilin) interacting protein 1): involved in, IDA PMID:31053155; IEP PMID:31053155; IMP PMID:31053155
- Ap2a2 (adaptor-related protein complex 2, alpha 2 subunit): involved in, IDA PMID:35014951; IMP PMID:35014951; NAS PMID:35014951
- Eps15l1 (EGFR pathway substrate 15-like 1): involved in, IDA (occurs in hippocampal formation) PMID:30692166; IEP (occurs in hippocampal formation) PMID:30692166; IMP (occurs in hippocampal formation) PMID:30692166
- Synj1 (synaptojanin 1): acts upstream of or within, IMP PMID:18093523 | involved in, IDA PMID:29953872; IBA; ISO
- Amph (amphiphysin): acts upstream of or within, IMP PMID:11879655 | involved in, IDA (occurs in glutamatergic synapse; occurs in cerebral cortex) PMID:11879655; IDA (occurs in neocortex) PMID:11879655; IMP (occurs in glutamatergic synapse; occurs in cerebral cortex) PMID:11879655; IMP (occurs in neocortex) PMID:11879655; 1 more
- Pik3c3 (phosphatidylinositol 3-kinase catalytic subunit type 3): involved in, EXP (occurs in hippocampal formation) PMID:35318705; IDA (occurs in hippocampal formation) PMID:35318705; IEP (occurs in hippocampal formation) PMID:35318705
- Ap3b2 (adaptor-related protein complex 3, beta 2 subunit): involved in, IDA (occurs in hippocampal formation) PMID:24133283; IEP (occurs in hippocampal formation) PMID:24133283
- Synj2 (synaptojanin 2): involved in, IBA; ISO
- Canx (calnexin): involved in, IDA (occurs in cerebellum) PMID:21747946; IMP PMID:21747946; IMP (occurs in cerebellum) PMID:21747946
- Dnm3 (dynamin 3): involved in, IDA (occurs in neocortex) PMID:21689597; IMP (occurs in neocortex) PMID:21689597; IEA
- Pacsin1 (protein kinase C and casein kinase substrate in neurons 1): involved in, IDA (occurs in hippocampal formation) PMID:21926968; IMP PMID:21926968; IMP (occurs in hippocampal formation) PMID:21926968
- Ap2s1 (adaptor-related protein complex 2, sigma 1 subunit): involved in, IEA; ISO
- Ophn1 (oligophrenin 1): acts upstream of or within, IGI with Sh3gl2 (occurs in CNS neuron (sensu Vertebrata); occurs in hippocampus CA3) PMID:19481455; IMP (occurs in CNS neuron (sensu Vertebrata); occurs in hippocampus) PMID:19481455 | involved in, IBA
- Ap2a1 (adaptor-related protein complex 2, alpha 1 subunit): involved in, IDA PMID:35014951; IMP PMID:35014951; NAS PMID:35014951
- Dnm1 (dynamin 1): involved in, IDA (occurs in neocortex) PMID:17463283; IMP (occurs in neocortex) PMID:17463283; IDA (occurs in neocortex) PMID:21689597; IMP (occurs in neocortex) PMID:21689597; 1 more
- Capn2 (calpain 2): involved in, EXP (occurs in hippocampal formation) PMID:35318705; IDA (occurs in hippocampal formation) PMID:35318705; IEP (occurs in hippocampal formation) PMID:35318705; IMP (occurs in hippocampal formation) PMID:35318705
- Fcho2 (FCH domain only 2): involved in, IGI with UniProtKB:D3ZIM5, UniProtKB:D3ZYR1 PMID:20448150; IBA; ISO; IEA
- Btbd8 (BTB domain containing 8): involved in, EXP (occurs in cerebral cortex) PMID:29262337; IDA (occurs in cerebral cortex) PMID:29262337; IMP (occurs in cerebral cortex) PMID:29262337
- Sh3gl2 (SH3-domain GRB2-like 2): acts upstream of or within, IGI with Ophn1 (occurs in CNS neuron (sensu Vertebrata); occurs in hippocampus CA3) PMID:19481455 | involved in, IBA; ISO
- Ap3m2 (adaptor-related protein complex 3, mu 2 subunit): involved in, IDA (occurs in glutamatergic synapse; occurs in hippocampal formation) PMID:15492041; IDA (occurs in GABA-ergic synapse; occurs in hippocampal formation) PMID:15492041; IMP (occurs in glutamatergic synapse; occurs in hippocampal formation) PMID:15492041; IMP (occurs in GABA-ergic synapse; occurs in hippocampal formation) PMID:15492041
- Cd24a (CD24a antigen): acts upstream of or within, IMP (occurs in motor neuron; occurs in skeletal musculature) PMID:16606832; IMP (occurs in cholinergic neuron; occurs in skeletal musculature) PMID:16606832
- Ap2b1 (adaptor-related protein complex 2, beta 1 subunit): involved in, IEA; ISO
- Atp8a1 (ATPase phospholipid transporting 8A1): involved in, EXP (occurs in glutamatergic synapse; occurs in hippocampal formation) PMID:37723322; IDA (occurs in glutamatergic synapse; occurs in hippocampal formation) PMID:37723322; IEP (occurs in glutamatergic synapse; occurs in hippocampal formation) PMID:37723322; IMP (occurs in glutamatergic synapse; occurs in hippocampal formation) PMID:37723322
- Sh3gl1 (SH3-domain GRB2-like 1): involved in, IDA PMID:29953872
- Dennd1a (DENN domain containing 1A): acts upstream of or within, IDA (occurs in neuron; occurs in hippocampus) PMID:17182770
- Tbc1d24 (TBC1 domain family, member 24): acts upstream of or within, IMP PMID:30335140
- Ctbp1 (C-terminal binding protein 1): involved in, IDA PMID:32075774; IMP PMID:32075774
- Stx1a (syntaxin 1A (brain)): involved in, IEA; ISO
- Fcho1 (FCH domain only 1): involved in, IEA
- Snca (synuclein, alpha): involved in, IMP PMID:18980610; IDA (occurs in hippocampal formation) PMID:25009269; IMP (occurs in hippocampal formation) PMID:25009269; IBA
- Vamp2 (vesicle-associated membrane protein 2): involved in, IMP PMID:15475946
- Dnm2 (dynamin 2): involved in, IDA (occurs in neocortex) PMID:21689597; IMP (occurs in neocortex) PMID:21689597; IEA
- Ston2 (stonin 2): involved in, ISS; IBA; ISO; IEA
- Itsn1 (intersectin 1 (SH3 domain protein 1A)): involved in, IDA (occurs in cerebral cortex) PMID:18676989; IMP (occurs in cerebral cortex) PMID:18676989
- Diaph1 (diaphanous related formin 1): involved in, IDA (occurs in hippocampal formation) PMID:28231467; IMP (occurs in hippocampal formation) PMID:28231467
- Sncb (synuclein, beta): involved in, IDA (occurs in hippocampal formation) PMID:25009269; IMP (occurs in hippocampal formation) PMID:25009269; IBA
- Bin1 (bridging integrator 1): involved in, IDA (occurs in glutamatergic synapse; occurs in cerebral cortex) PMID:11879655; IDA (occurs in neocortex) PMID:11879655; IMP (occurs in glutamatergic synapse; occurs in cerebral cortex) PMID:11879655; IMP (occurs in neocortex) PMID:11879655; 2 more
- Scrib (scribbled planar cell polarity): involved in, IDA (occurs in hippocampal formation) PMID:19458197; IMP PMID:19458197; IMP (occurs in hippocampal formation) PMID:19458197

Genes annotated directly: involved in, ISO (7):
Ap2m1, Cdk5, Clta, Cltc, Grn, Picalm, Snap91

Genes annotated directly: involved in, ISO; IEA (5):
- Ap1g1 (adaptor protein complex AP-1, gamma 1 subunit)
- Arf6 (ARF GTPase 6)
- Cltb (clathrin light chain B)
- Dnm1l (dynamin 1-like)
- Rab27b (RAB27B, member RAS oncogene family)

Genes annotated directly: involved in, IBA (4):
- Ston1 (stonin 1)
- Sncg (synuclein, gamma)
- Bltp1 (bridge-like lipid transfer protein family member 1)
- Nlgn3 (neuroligin 3)

Further genes annotated to more specific terms (5):
Itsn2 Ap3d1 Ap3s2 Ap3s1 Dnajc6

GO term: synaptic vesicle endocytosis
A vesicle-mediated transport process, in which the synaptic vesicle membrane constituents are retrieved from the presynaptic membrane on the axon terminal after neurotransmitter secretion by exocytosis. Synaptic vesicle endocytosis can occur via clathrin-dependent and clathrin-independent mechanisms.
Identifier: GO:0048488
Parent terms: is a presynaptic endocytosis; part of synaptic vesicle recycling
Child terms with annotated genes: synaptic vesicle budding from presynaptic endocytic zone membrane (8); synaptic vesicle uncoating (2); clathrin-dependent synaptic vesicle endocytosis (2)
